# pustulosis of palm and sole

Organism: Homo sapiens
Source: Rat Genome Database disease ontology annotations
Evidence codes: IAGP association of genotype and phenotype

Genes annotated directly (2):
- LTA (lymphotoxin alpha): IAGP PMID:12691703
- TNF (tumor necrosis factor): IAGP PMID:12691703

Shown not to apply (1):
- TNF : no association, IAGP PMID:11019918

Identifier: DOID:4398
Synonyms: acropustulosis; palmoplantar pustulosis; pustular psoriasis of the palms and/or soles
Parent terms: is a dermatitis; is a psoriasis
